Relations of Homo sapiens TGIF2LX in curated interaction databases, through Pathway Commons

TGIF2LX interacts with ARID4A (BioGRID) [PMID 33961781]; ARID4B (BioGRID) [PMID 33961781]; BAHCC1 (BioGRID) [PMID 33961781]; BRMS1 (BioGRID) [PMID 33961781]; BRMS1L (BioGRID) [PMID 33961781]; DKK2 (BioGRID) [PMID 33961781]; DSG4 (BioGRID) [PMID 33961781]; FOXK1 (BioGRID) [PMID 33961781]; FOXK2 (BioGRID) [PMID 33961781]; FUBP3 (BioGRID) [PMID 33961781]; HDAC1 (BioGRID) [PMID 33961781]; HDAC2 (BioGRID) [PMID 33961781]; IFNA14 (IntAct) [PMID 33179750]; ING1 (BioGRID) [PMID 33961781]; ING2 (BioGRID) [PMID 33961781]; LRRK2 (IntAct/BioGRID) [PMID 29513927]; MBL2 (BioGRID) [PMID 33961781]; PCGF3 (BioGRID) [PMID 33961781]; PDIA5 (BioGRID) [PMID 33961781]; PPBP (IntAct) [PMID 33179750]; PUSL1 (BioGRID) [PMID 33961781]; RBBP4 (BioGRID) [PMID 33961781]; RBBP5 (BioGRID) [PMID 37689310]; RBBP7 (BioGRID) [PMID 33961781]; RCHY1 (BioGRID) [PMID 33961781].
TGIF2LX interacts with S100A3 (BioGRID) [PMID 33961781]; SAP130 (BioGRID) [PMID 33961781]; SAP30 (BioGRID) [PMID 33961781]; SAP30L (BioGRID) [PMID 33961781]; SIN3A (BioGRID) [PMID 33961781]; SIN3B (BioGRID) [PMID 33961781]; SINHCAF (BioGRID) [PMID 33961781]; SUDS3 (BioGRID) [PMID 33961781]; TGIF2LY (IntAct/BioGRID) [PMID 28514442, 33961781]; TNRC18 (BioGRID) [PMID 33961781]; UBE2W (BioGRID) [PMID 33961781]; VSIG8 (BioGRID) [PMID 33961781]; XCL1 (IntAct) [PMID 33179750].